Hlcs
Mus musculus, miEAA, miRTarBase mature

microRNAs (10):
- mmu-miR-743b-3p
- mmu-miR-2861
- mmu-miR-3091-3p
- mmu-miR-691
- mmu-miR-344f-5p
- mmu-miR-3473c
- mmu-miR-3104-3p
- mmu-miR-743a-3p
- mmu-miR-223-3p
- mmu-miR-452-3p
